Organism: Homo sapiens
Source: Harmonizome dataset HMDB Metabolites of Enzymes
Set type: metabolite
Association: protein-metabolite associations by manual literature curation
Measurement: association by literature curation

Genes (42):
ABHD4, PLSCR2, ATP8B1, PLA2G2F, PLA2G2E, NAPEPLD, ATP8B2, ATP8B3, PLD3, ATP10A, PLA2G4B, PLA2G5, ATP8A2, PLTP, ATP11C, ATP10B, PLSCR4, PEBP4, ATP9A, PLSCR1, CEPT1, PLA2G6, PISD, ATP8A1, PEMT,
PLA2G10, PLA2G12B, PEBP1, PLSCR5, PLSCR3, ATP10D, PLA2G2D, ATP8B4, PLA2G3, PLA2G4A, ATP11A, PLD2, PLD4, SELENOI, PLA2G1B, PLD1, ATP11B

Set: PE(18:3(9Z,12Z,15Z)/22:6(4Z,7Z,10Z,13Z,16Z,19Z))
Link: http://www.hmdb.ca/metabolites/HMDB09177
